Pathway: glutathione-glutaredoxin system
Species: Saccharomyces cerevisiae
Database: YeastCyc, ConsensusPathDB

Genes (6):
GRX4, GRX2, GRX1, GRX5, GLR1, GRX3
